Organism: Homo sapiens
Source: GeneSigDB
Tissue: Skin
Study organism: Human
Platform: Custom cDNA Array
Source paper: PMID 14755241, Table3b1

Genes (5):
GPX2, IGFBP2, ID2, TFAP4, ASCL1

Signature: Skin_VanGele04_5genes
Table 3b List of MCC and SCLC classifier genes (SCLC specific genes) *Spot location of each gene on either the Atlas Human (H) or Cancer (C) arrays. **GenBank accession number. ***Fold change was calculated by dividing the mean expression level of all MCC cell lines to the mean expression level of all SCLC cell lines for MCC-specific genes (and vice versa for SCLC specific genes). ****Chromosomal location of each gene. *****Expression of a number of genes was confirmed by real-time quantitative RT?PCR. The Spearman rank correlation coefficient (%) was calculated between the array gene-expression levels and the real-time RT?PCR levels. ND  not done. ******Initially identified SAM genes FLT1 and EGR1 were excluded for further analysis  as their array gene-expression levels were not confirmed by real-time RT?PCR analysis (Cor =-31.0%; P-value =2.81E-01 and Cor =-14.2%; P-value =6.26E-01  respectively). 
